Viral meningitis
Homo sapiens, Enrichr library DisGeNET

Set type: genes associated with a disease
Resource: https://www.disgenet.org

Genes (13):
- CD19 (CD19 molecule)
- CSF2 (colony stimulating factor 2)
- CXCL8 (C-X-C motif chemokine ligand 8)
- DUSP5 (dual specificity phosphatase 5)
- ENO2 (enolase 2)
- FST (follistatin)
- ICAM1 (intercellular adhesion molecule 1)
- IGHV3-75 (immunoglobulin heavy variable 3-75 (pseudogene))
- LAMC2 (laminin subunit gamma 2)
- MMP2 (matrix metallopeptidase 2)
- MMP9 (matrix metallopeptidase 9)
- TIMP1 (TIMP metallopeptidase inhibitor 1)
- TIMP2 (TIMP metallopeptidase inhibitor 2)
